Organism: Homo sapiens
Source: Enrichr library lncHUB lncRNA Co-Expression
Set type: genes whose expression correlates most with the named gene across public RNA-seq samples
Resource: https://amp.pharm.mssm.edu/lnchub/

Genes (100):
- NFATC3 (nuclear factor of activated T cells 3)
- GAB3 (GRB2 associated binding protein 3)
- NLRC3 (NLR family CARD domain containing 3)
- LAIR1 (leukocyte associated immunoglobulin like receptor 1)
- SPN (sialophorin)
- CD3E (CD3 epsilon subunit of T-cell receptor complex)
- OR10R2 (olfactory receptor family 10 subfamily R member 2)
- TCF7 (transcription factor 7)
- MIS18BP1 (MIS18 binding protein 1)
- CD1C (CD1c molecule)
- TMC8 (transmembrane channel like 8)
- CD8B (CD8 subunit beta)
- ZNF852 (zinc finger protein 852)
- LRRC37A (leucine rich repeat containing 37A)
- CD3D (CD3 delta subunit of T-cell receptor complex)
- CD1E (CD1e molecule)
- ATG16L2 (autophagy related 16 like 2)
- RAB37 (RAB37, member RAS oncogene family)
- MDM4 (MDM4 regulator of p53)
- CCR9 (C-C motif chemokine receptor 9)
- ACAP1 (ArfGAP with coiled-coil, ankyrin repeat and PH domains 1)
- MPHOSPH9 (M-phase phosphoprotein 9)
- MYB (MYB proto-oncogene, transcription factor)
- PDE7A (phosphodiesterase 7A)
- CARD8 (caspase recruitment domain family member 8)
- MACROH2A1 (macroH2A.1 histone)
- RCSD1 (RCSD domain containing 1)
- FLT3 (fms related receptor tyrosine kinase 3)
- ZNF439 (zinc finger protein 439)
- ATP8B4 (ATPase phospholipid transporting 8B4 (putative))
- GPR174 (G protein-coupled receptor 174)
- SCAI (suppressor of cancer cell invasion)
- SH2D1A (SH2 domain containing 1A)
- ARL17A (ARF like GTPase 17A)
- LRRC37B (leucine rich repeat containing 37B)
- CD38 (CD38 molecule)
- S100Z (S100 calcium binding protein Z)
- TBC1D10C (TBC1 domain family member 10C)
- CNTRL (centriolin)
- APBB1IP (amyloid beta precursor protein binding family B member 1 interacting protein)
- P2RY8 (P2Y receptor family member 8)
- DOCK8 (dedicator of cytokinesis 8)
- TRAT1 (T cell receptor associated transmembrane adaptor 1)
- CCDC200 (coiled-coil domain containing 200)
- ADA (adenosine deaminase)
- GRAP2 (GRB2 related adaptor protein 2)
- DNTT (DNA nucleotidylexotransferase)
- NCKAP1L (NCK associated protein 1 like)
- PAN3 (poly(A) specific ribonuclease subunit PAN3)
- CERKL (CERK like autophagy regulator)
- ZAP70 (zeta chain of T cell receptor associated protein kinase 70)
- NPIPB9 (nuclear pore complex interacting protein family member B9)
- CD96 (CD96 molecule)
- ARHGAP15 (Rho GTPase activating protein 15)
- TESPA1 (thymocyte expressed, positive selection associated 1)
- HNRNPH1 (heterogeneous nuclear ribonucleoprotein H1)
- OGT (O-linked N-acetylglucosamine (GlcNAc) transferase)
- SEC31B (SEC31 homolog B, COPII component)
- FAM78A (family with sequence similarity 78 member A)
- CXorf65 (chromosome X open reading frame 65)
- TTC24 (tetratricopeptide repeat domain 24)
- TMEM71 (transmembrane protein 71)
- C11orf21 (chromosome 11 open reading frame 21)
- ARRDC5 (arrestin domain containing 5)
- PVRIG (PVR related immunoglobulin domain containing)
- NFE2 (nuclear factor, erythroid 2)
- DOCK2 (dedicator of cytokinesis 2)
- CD1A (CD1a molecule)
- CD1B (CD1b molecule)
- C16orf54 (chromosome 16 open reading frame 54)
- INPP5D (inositol polyphosphate-5-phosphatase D)
- SEPTIN6 (septin 6)
- SPDYE8 (speedy/RINGO cell cycle regulator family member E8)
- CD247 (CD247 molecule)
- TSSK4 (testis specific serine kinase 4)
- TRAF3IP3 (TRAF3 interacting protein 3)
- SPDYE9 (speedy/RINGO cell cycle regulator family member E9)
- GOLGA8R (golgin A8 family member R)
- PTPN7 (protein tyrosine phosphatase non-receptor type 7)
- TMIGD2 (transmembrane and immunoglobulin domain containing 2)
- EBLN2 (endogenous Bornavirus like nucleoprotein 2)
- GFI1 (growth factor independent 1 transcriptional repressor)
- NKTR (natural killer cell triggering receptor)
- LCK (LCK proto-oncogene, Src family tyrosine kinase)
- IKZF1 (IKAROS family zinc finger 1)
- CARMIL2 (capping protein regulator and myosin 1 linker 2)
- CBFA2T3 (CBFA2/RUNX1 partner transcriptional co-repressor 3)
- ARMH1 (armadillo like helical domain containing 1)
- ARL5C (ARF like GTPase 5C)
- RASGRP2 (RAS guanyl releasing protein 2)
- CCDC62 (coiled-coil domain containing 62)
- RNASEH2B (ribonuclease H2 subunit B)
- PARVG (parvin gamma)
- TFDP2 (transcription factor Dp-2)
- GAPT (GRB2 binding adaptor protein, transmembrane)
- CEP128 (centrosomal protein 128)
- BIN2 (bridging integrator 2)
- ITGA4 (integrin subunit alpha 4)
- ARID1B (AT-rich interaction domain 1B)
- SATB1 (SATB homeobox 1)

Set: SATB1-AS1
